Set: regulation of interleukin-2 production
Species: Homo sapiens
Database: Harmonizome dataset GO Biological Process Annotations 2023
Description: Any process that modulates the frequency, rate, or extent of interleukin-2 production. (Gene Ontology, GO_0032663)
Link: http://amigo.geneontology.org/amigo/term/GO_0032663
Set type: biological process
Association: gene-biological process associations from curated gene annotations
Measurement: association by literature curation

Genes (48):
- SFTPD (surfactant protein D)
- RUNX1 (RUNX family transcription factor 1)
- LILRB4 (leukocyte immunoglobulin like receptor B4)
- IL1B (interleukin 1 beta)
- PDE4D (phosphodiesterase 4D)
- CD4 (CD4 molecule)
- FOXP3 (forkhead box P3)
- CD86 (CD86 molecule)
- PLCG2 (phospholipase C gamma 2)
- CLEC7A (C-type lectin domain containing 7A)
- CARD11 (caspase recruitment domain family member 11)
- RPS3 (ribosomal protein S3)
- SPTBN1 (spectrin beta, non-erythrocytic 1)
- TBX21 (T-box transcription factor 21)
- CD34 (CD34 molecule)
- IRF4 (interferon regulatory factor 4)
- PDE4B (phosphodiesterase 4B)
- CD80 (CD80 molecule)
- KAT5 (lysine acetyltransferase 5)
- PNP (purine nucleoside phosphorylase)
- XCL1 (X-C motif chemokine ligand 1)
- CR1 (complement C3b/C4b receptor 1 (Knops blood group))
- LAPTM5 (lysosomal protein transmembrane 5)
- TNFAIP3 (TNF alpha induced protein 3)
- IL1A (interleukin 1 alpha)
- PRNP (prion protein (Kanno blood group))
- ZFP36 (ZFP36 zinc finger CCCH-type)
- HDAC9 (histone deacetylase 9)
- GLMN (glomulin)
- CD28 (CD28 molecule)
- ANXA1 (annexin A1)
- STOML2 (stomatin like 2)
- TRIM27 (tripartite motif containing 27)
- HOMER3 (homer scaffold protein 3)
- PTPRC (protein tyrosine phosphatase receptor type C)
- MAP3K7 (mitogen-activated protein kinase kinase kinase 7)
- TRAF2 (TNF receptor associated factor 2)
- EZR (ezrin)
- TRAF6 (TNF receptor associated factor 6)
- HOMER2 (homer scaffold protein 2)
- IL17F (interleukin 17F)
- VSIG4 (V-set and immunoglobulin domain containing 4)
- PRKD2 (protein kinase D2)
- CCR2 (C-C motif chemokine receptor 2)
- HAVCR2 (hepatitis A virus cellular receptor 2)
- MALT1 (MALT1 paracaspase)
- GBP1 (guanylate binding protein 1)
- NAV3 (neuron navigator 3)
